Scoliosis MP:0000161
Mus musculus, Enrichr library MGI Mammalian Phenotype Level 4 2024

Set type: genes associated with a phenotype
Resource: http://www.informatics.jax.org/

Genes (40):
Acta1, Asah1, Brd2, Chtop, Cirsr, Col1a1, Col1a2, Crebbp, Csgalnact1, Dvl2, Egr3, Enpp1, Fgfr3, Fkbp8, Flnb, Foxn3, Gatm, Ift56, Kat14, Lama2, Lasp1, Lbr, Magel2, Map3k4, Nfix,
Pax1, Phospho1, Runx3, Sik3, Slc39a14, Spg7, Ssr2, Tent5a, Tfap2a, Trps1, Uncx, Vegfa, Xrcc5, Zic3, Zmpste24
